GO term: glycerone kinase activity
Species: Arabidopsis thaliana
Database: Gene Ontology annotations
Description: Catalysis of the reaction: ATP + glycerone = ADP + glycerone phosphate + 2 H+.
Identifier: GO:0004371
Parent terms: is a kinase activity; is a phosphotransferase activity, alcohol group as acceptor
Aspect: molecular function
Evidence codes: IBA biological aspect of ancestor; IEA electronic annotation

Genes annotated directly (2):
- AT1G48430 (Dihydroxyacetone kinase): enables, IEA; IBA
- AT3G17770 (Dihydroxyacetone kinase): enables, IEA
